# LRRK2 inhibitor 6 [PMID: 40353293]

Organism: Homo sapiens
Source: Probes & Drugs

Targets (4):
- CYP3A4 (cytochrome P450 family 3 subfamily A member 4): biochemical pActivity 5.3
- CYP1A2 (cytochrome P450 family 1 subfamily A member 2): biochemical pActivity 5.3
- RET (ret proto-oncogene): biochemical pActivity 4.23
- LRRK2 (leucine rich repeat kinase 2): inhibitor; biochemical pActivity 7.46; cellular pActivity 7.3
